Organism: Homo sapiens
Source: Harmonizome dataset DisGeNET Gene-Disease Associations
Set type: disease
Association: gene-disease associations curated from genetic association studies
Measurement: genetic association by data aggregation from genome-wide association and other genetic association studies

Genes (8):
PML, LBR, RARA, IHH, NLGN4Y, RPS4Y1, SRY, ARSD

Gene set: 47, Xyy Syndrome
Link: https://www.disgenet.org/browser/0/1/0/C3266843
